GO term: peroxisome signal sequence receptor activity
Species: Xenopus tropicalis
Database: Gene Ontology annotations
Description: Binding to a peroxisomal targeting sequence, a short stretch of amino acids found in a protein that acts as a signal to localize the protein to the peroxisome.
Identifier: GO:0000268
Synonyms: PTS receptor
Parent terms: is a signal sequence receptor activity
Aspect: molecular function
Evidence codes: IBA biological aspect of ancestor; IEA electronic annotation

Genes annotated directly (4):
- pex5 (peroxisomal biogenesis factor 5): enables, IBA
- pex7 (peroxisomal biogenesis factor 7): enables, IEA
- pex19 (peroxisomal biogenesis factor 19): enables, IBA
- pex5l (peroxisomal biogenesis factor 5-like): enables, IBA
